Organism: Macaca mulatta
Source: Gene Ontology annotations
Aspect: molecular function
Evidence codes: IEA electronic annotation

Genes annotated directly (2):
- SLC45A1 (solute carrier family 45 member 1): enables, IEA
- SLC5A9 (solute carrier family 5 member 9): enables, IEA

Further genes annotated to more specific terms (19):
FDFT1, LOC715795, MIF, SLC2A1, SLC2A10, SLC2A11, SLC2A12, SLC2A2, SLC2A3, SLC2A4, SLC2A5, SLC2A7, SLC2A8, SLC2A9, SLC45A2, SLC5A1, SLC5A10, SLC5A2, SLC5A3

GO term: hexose transmembrane transporter activity
Enables the transfer of a hexose sugar, a monosaccharide with 6 carbon atoms, from one side of a membrane to the other.
Identifier: GO:0015149
Parent terms: is a monosaccharide transmembrane transporter activity
Child terms with annotated genes: fructose transmembrane transporter activity (7); galactose transmembrane transporter activity (3); hexose:proton symporter activity (2); fucose transmembrane transporter activity (1); mannose transmembrane transporter activity (1); D-glucose transmembrane transporter activity (19)
